Chromosome UScaf2610
Sus scrofa, miEAA, miRBase Chromosomes precursor

microRNAs (1):
- ssc-mir-486-2
